Disease: CML progression
Species: Homo sapiens
Database: DisGeNET, all sources
UMLS: C1739405
Class: Neoplastic Process

Score 0.1 to 0.3 (1):
ABL1

Score below 0.1, mostly text-mined (46):
- BCR (BCR activator of RhoGEF and GTPase)
- ADAR (adenosine deaminase RNA specific)
- ANPEP (alanyl aminopeptidase, membrane)
- APAF1 (apoptotic peptidase activating factor 1)
- CDKN2B (cyclin dependent kinase inhibitor 2B)
- CTNNB1 (catenin beta 1)
- GADD45A (growth arrest and DNA damage inducible alpha)
- DNMT3A (DNA methyltransferase 3 alpha)
- ETS2 (ETS proto-oncogene 2, transcription factor)
- MECOM (MDS1 and EVI1 complex locus)
- EVPL (envoplakin)
- EZH2 (enhancer of zeste 2 polycomb repressive complex 2 subunit)
- FHIT (fragile histidine triad diadenosine triphosphatase)
- FLT3 (fms related receptor tyrosine kinase 3)
- GATA2 (GATA binding protein 2)
- HMOX1 (heme oxygenase 1)
- HOXA9 (homeobox A9)
- HPGD (15-hydroxyprostaglandin dehydrogenase)
- IFNG (interferon gamma)
- IGF1 (insulin like growth factor 1)
- MYC (MYC proto-oncogene, bHLH transcription factor)
- TP53 (tumor protein p53)
- TPO (thyroid peroxidase)
- XRCC1 (X-ray repair cross complementing 1)
- PRDM2 (PR/SET domain 2)
- CXCR4 (C-X-C motif chemokine receptor 4)
- CNTNAP1 (contactin associated protein 1)
- ELP1 (elongator acetyltransferase complex subunit 1)
- SOCS1 (suppressor of cytokine signaling 1)
- PDCD5 (programmed cell death 5)
- CTR9 (CTR9 component of Paf1/RNA polymerase II complex)
- CHAF1A (chromatin assembly factor 1 subunit A)
- MRPL28 (mitochondrial ribosomal protein L28)
- SUB1 (SUB1 regulator of transcription)
- RAB3GAP2 (RAB3 GTPase activating non-catalytic protein subunit 2)
- NXT1 (nuclear transport factor 2 like export factor 1)
- PIK3R4 (phosphoinositide-3-kinase regulatory subunit 4)
- TET2 (tet methylcytosine dioxygenase 2)
- DDX43 (DEAD-box helicase 43)
- PTBP2 (polypyrimidine tract binding protein 2)
- MSI2 (musashi RNA binding protein 2)
- ASXL1 (ASXL transcriptional regulator 1)
- SNHG5 (small nucleolar RNA host gene 5)
- MIR186 (microRNA 186)
- HOTAIR (HOX transcript antisense RNA)
- H3P9 (H3 histone pseudogene 9)
